Organism: Homo sapiens
Source: Harmonizome dataset PFOCR Pathway Figure Associations 2024
Set type: pathway
Association: protein-pathway associations extracted from figures in published literature
Measurement: association by literature curation

Genes (13):
IRAK1 IRAK4 IRF3 IRF7 MYD88 TAB1 TBK1 TIRAP TLR3 TLR7 TLR8 TLR9 TRAF6

Gene set: PMC2974170__F1
Diagram of TLR signaling pathways (Pathway Figure Optical Character Recognition, )
Study: PMC2974170
Link: https://pfocr.wikipathways.org/figures/PMC2974170__F1.html
